Organism: Homo sapiens
Source: GTRD 20.06 (part 2 of 6)
Method: at least one ChIP-seq meta-cluster of the factor in the promoter, -1000 to +100 bp from the transcription start site

Bound genes, continued:
ADGRA1, NOXO1, NCKIPSD, DDIT4L-AS1, ESPL1, ERMP1, NRSN2, SYCN, SMCO4, EPN1, AL132857.1, ENSG00000229358, LOC124901619, USP30, ENSG00000226954, MATN4, GCGR, RNVU1-21, ZFPM1, C4orf36, WNT2B, LINC01780, GPR157, ENSG00000187952, HOOK3,
GDI2, TMEM274P, SPATA2, LPIN1, AP003555.2, ENSG00000279422, ERFE, HPCAL4, TMSB15B, LINC00339, CFAP95-DT, RORA-AS1, CIPC, TMEM59, MDN1, CENPM, TEAD2, RHBDD1, PMS2P3, RP1L1, TNS2-AS1, INTS7, OGFOD3, EXOC8, ENSG00000225358,
AL358933.1, RIC8B, MTERF3, SCAF11, GALM, THAP6, RAX, MAN2A2, ORC4, ZNF79, SFRP1, HAP1, PRRT1B, SSC4D, PMFBP1, GMIP, CLN6, IFTAP, C16orf95-DT, ESCO1, PCED1A, AP000692.2, RCC1L, DLGAP5, RSL24D1,
GTF3A, PIK3R3, AC016027.1, HEPHL1, GHDC, LGALS8, TXN2, ENSG00000263212, FBXO30, HNRNPAB, MIR7845, GNB4, CLBA1, MEGF6, BMI1, TOM1, CDPF1, CAMSAP3, CENPS, EEF1D, SEC61B, ENSG00000253882, USP10, HEY2, ATP5F1D,
CISD3, ENSG00000267676, SLC25A24, ATRAID, PCDH7, SLC66A2, KIF18B, FXYD6, PTPN12, ACTR8, TDRKH-AS1, NCAPH, H3C9P, FAM20C, PRDM4, PPP3CB-AS1, ACAP2, BOD1, ENSG00000163602, CHL1, LARP4B, RUVBL1, TRIM68, ZBBX, AMACR,
ZSCAN1, SUMO1, PON1, COX10-DT, TXNIP, ZNF56P, COL11A1, ZNF266, DGKQ, GPRIN3, ZNF580, CCDC91, OPHN1, RPL14, AC022007.1, TOM1L2, CEMP1, ENSG00000273129, ENSG00000244036, ATF4, AC009365.4, SIRT3, ITGB1-DT, H2BC4, TAF12,
PDE4D, GCFC2, ENSG00000270874, AC090826.2, AMFR, MIR6846, AFAP1L1, SETX, THAP1, AC018653.3, TTC9C, DENND2D, ENSG00000224854, SCARNA17, ZBED6, C6orf62, RNF20, RHOG, PRPH, PSMD13, AP006621.1, EPM2A, PARD6B, STMN4, SCML4,
TMEM237, TMEM176B, SF3A1, EYA4, TDRD10, EME2, ENSG00000234336, DLX4, WDR25, HPGD, AL135960.1, CASP6, RASA2, AMN, WT1, TC2N, TMEM106A, GLI3, SLC13A3, HSPBP1, RAB31, GOT1, ENSG00000269755, PCDH9, CNBD2,
ENSG00000273472, WASHC4, TCF25, JMJD8, SNORD13P3, PEAK3, ARID4B, ENSG00000225510, ENSG00000260338, ST8SIA5-DT, TOR2A, NFX1, FAM178B, SPATA12, STAG3, RAD52, MMP26, FGD6, ANKRD36, POGZ, IMPDH2, CCL2, PXN-AS1, TEX38, BICD2,
RBM27, AL139280.1, ENSG00000259251, LIN7B, RPL36AL, AC009148.1, GTF3C4, USH1G, RPL23AP5, AC018557.2, ENSG00000234261, ROPN1L, TWF2-DT, ENSG00000273571, GIMD1, L3MBTL1, ZNF503, POLR3D, MIR7-3, ENSG00000253582, PRSS12, HRAS, BUD31, SOX9-AS1, PPP4R4,
CCNG2P1, FLVCR1, ENSG00000260274, AL591719.2, SEC13, LOC102724087, GAREM1, CROT, NR2F2-AS1, NR1D2, ZNF778, TOGARAM1, NTF4, SHQ1, RPS2P15, HIGD2B, CT75, GLYCTK, MRPL22, PSMD11, RNU1-129P, CNTLN, COG2, LOC105371574, PAIP2,
EDIL3-DT, ARFGEF1, CMYA5, RESP18, RNASEK-C17orf49, ALDH5A1, CCDC125, LINC01275, VPS25, PGM1, POU2F1, FHL3, ATXN10, ARHGAP11B-DT, SACK1G, NETO1, ZNF627, LINC00847, SIX4, NFYA, KAT2B, ENSG00000276116, ZNF540, HOXC4, AC009403.2,
ALG8, SLC9C1, TMEM182, TPM2, PPIEL, INTS14, PRIM1, KIAA0930, SLC16A3, ELOC, ENSG00000280229, UACA, NEK8, ILDR1, NDUFA5, TEX10, CPVL, CEP120, ENSG00000259467, CHSY1, CRCP, ENSG00000272679, ZNF548, MYOF, LINC01572,
TGFA, PCMT1, SYNCRIP, IGSF8, ALDH9A1, DIS3, ZNF181, BFAR, PCSK4, IFRD2, FMNL1, DBNDD2, C1QTNF6, TYSND1, OR51G1, ERLIN2, NEDD4, FRAS1, RBP2, RNU6-1066P, AL365436.2, LINC01547, ALPK2-AS1, BRCA1, MED18,
MCRS1, PLCG1, ZNHIT1, TAF1A, ENSG00000267640, AK4, NPY4R, FLVCR1-DT, NCKAP5L, POLR3E, BTG2-DT, ENSG00000231933, NADK2, TRAPPC1, RPRD1A, DLX6, LRRK2, S100A2, ENSG00000260148, BRD3OS, RNU5D-1, OR5AO1P, VHL, CLN3, ZNF347,
ENSG00000268163, SEC24C, ENSG00000279613, SCARNA6, PNCK, AC073263.2, CTNNA1, CLIP1, CNNM4, MAFF, RBM43, PDP2, INTS1, CDK17, ENPP1, MST1R, PGGHG, ACAD11, ENSG00000272195, MRPS30-DT, ENSG00000276949, MT-CO1, AC007663.3, BRMS1L, DNAI7,
CLDN14, LINC00426, CLU, GPR155, NETO2, PRICKLE3, CFAP58, SCYL2, TMBIM4, AC008667.4, AL356652.1, ZNF628, INTS6L-AS1, TGOLN2, ARL15, PLEKHG3, ENAH, TNR, PITRM1, GOLGA7B, CISD2, PPIA, KBTBD6-DT, OIP5, MIR5680,
BTNL9, BTBD10P1, ENSG00000267395, ENSG00000106540, BCL2L12, ENSG00000259374, ZNF677, INF2, UBR4, ZNF485, ZNF687-AS1, AC020922.4, ZNG1E, HOXD9, SSBP2, ZFYVE16, PWWP3A, DKC1, CIMIP6, RECQL, AC074044.1, PABPC1, FBXW4, LCDR, AL161772.1,
DNAAF10, PIK3CB, AC068987.2, LOC100422513, TMEM98, NRP2, SHANK2, ZNF597, BICRA-AS2, GOLT1B, ENSG00000257489, LRCH4, PEDS1, TRNP1, CHORDC1, FXR2, CDKN1B, ZBED5, GNPNAT1, ENSG00000225138, CACHD1, ENSG00000258658, ENSG00000253105, RPS21-DT, ENSG00000231881,
GRSF1, SNAP29, BOLA1, RPSAP10, RANBP3, PAX8, RBMXL1, GPR158, ENSG00000257415, UQCC1, DIS3L-AS1, ENSG00000272772, TTC9, AFAP1L2, CDKN1A, SLC39A6, MTOR, KIF26A, RAB14, BRSK2, CEP170B, ADAP2, AL021393.1, FAM237A, CBLB,
ZDHHC6, NSDHL, AL137009.1, RXRG, RAD1, EIF4G2, ZFAND3-DT, POMK, NMU, NFE2L1-DT, PLA2G4E-AS1, ARNT2-DT, LINC01885, TFPT, ENSG00000233975, GGNBP2, MT2A, SH3BP4, SNORD25, AC009163.7, CALCR, ZNF514, ENSG00000281348, RFPL2, GARNL3,
AC112907.3, GTF2IP12, ANKZF1, NALT1, ENSG00000255330, AC021549.1, NRBP1, ETV5, PRKAR2A-AS1, EFCAB10, SYNDIG1, ACD, AGAP2, NEURL1, ENSG00000279212, CYB561A3, KMT5A, LRRC37A6P, AK9, ENSG00000261423, AC026523.1, ENSG00000279444, CELSR3, AC009812.1, DENND5B-AS1,
ENSG00000246263, MYADM, Z93241.1, ENSG00000234695, STEAP1, GALNTL6, SNUPN, RNASEH2B, C5orf24, PLBD2, NBPF11, AP002770.1, DUSP18, NDUFV2, AL355482.1, GALT, AL662844.4, BTBD2, DCAF13, PRSS35, ZNF385A, UBL5, MIEN1, VPS16, CAGE1,
SEPTIN8, ENSG00000279673, CAMKV, CACNA2D1, AC112220.2, RUSF1-DT, PDZD7, PRCP, CCDC106, DNAJB1, DDX27, ENSG00000226147, MATN3, UNC5B, MLLT10, PRPF39-DT, LINC01886, AGFG2, DMRT3, AC078846.1, NUDT18, PUS10, AP007216.1, KLHL31, AC003101.2,
SOCS6, LMNB2, CXCL12, ENSG00000259349, HSPA12A, ENSG00000271853, ENSG00000226242, NKD1, ARMC3, ATP8B5P, POC1B-GALNT4, ADAMTSL1, ENSG00000255400, AL359397.1, MED12, MIB1, UBE2H, TMEM191C, METTL14-DT, ENSG00000221990, CUEDC1, SOX8, NRARP, TMEM14A, CERS1,
DPYS, ZBTB6, SPATA13, TMEM259, STPG1, FZD4, METTL16, EBF2, IGFBP7-AS1, AL731577.2, AL049874.3, SLC71A2, SEC24B, ENSG00000247699, MIR5694, PRP4K, SMS, TSPAN3, ENSG00000243993, ENSG00000232202, IRF4, H2AC11, CREBRF, ISLR2, CFAP46,
AC005696.1, EHBP1, FAM41C, SSR4P1, ENSG00000262302, HOXC6, MRPL37, RPS7, FCHSD2, KSR2, ETV2, MAPK14, PIGW, MIR574, MAOA, JOSD1, RIMS2, GBA1, SCG3, TRAPPC13, AL080317.1, SRFBP1, IRX6, CWC27, ENSG00000230084,
PAFAH2, UGGT1, NUP62, WAPL, PGM2L1, ENSG00000223725, TSPYL5, SCD, APBB2, SPOPL, TCEA1, TSLP, POLR2F, MCOLN1, RUVBL2, SNORD95, THNSL1, PFKFB3-AS1, RAB18, FUBP1, ADGRF3, OVCA2, BNC1, ETS1, DHH-AS1,
ACTN1-DT, PHF21A, ERMAP, EIF1AX, ENSG00000279879, PDGFC, ZFX, LINC02249, SDC1, RRAS2, AC002310.2, E2F1, DNAJB2, ENSG00000263082, JAKMIP1-DT, SNX7, NINL, DAZAP2, FAM91A1, SLC22A4, SELENOH, AL359636.1, DTWD2, PRKAA2, ZNF609,
ELOVL6, MIR3678, DCAF6, PFDN2, LYAR, NUSAP1, POLR3B, THOC6, AL020996.1, PSMA2, SH3BP5, AC005586.2, ACAD10, USP43, PLS3, DGCR6L, TMEM91, ADGRV1, MBOAT2, SLC10A7, ENSG00000280354, ARAP3, RNF19B, ENSG00000253172, AC025754.1,
NT5C2, IGFBP6, NUDT8, TAB2, PPFIA2, PPP1R14B-AS1, ENSG00000260774, BUB3, CAMK1D, ZNF57, ST3GAL3, ENSG00000229931, ZDHHC16, NFE2, AL118558.3, ZFP14, MTND1P15, CFAP97, GLB1, FN3K, SMARCA2, ENSG00000249572, TMEM217, PLPBP, TUBGCP2,
CWC15, TSC22D1, PEX11A, EFTUD2, KRT10-AS1, SEMA4D, PNMA3, CPOX, PHKA2, SCN1B, GPS2, ENSG00000258529, RAB9A, B3GNT8, CCDC22, DIPK1C, TNNT1, IKZF4, MECOM, CFAP90, AC097358.2, SERPING1, CRADD, ADIG, GLB1L,
TNFAIP2, ACSM3, PHB2, CBLN3, EBF4, MRM3, SPACA9, B2M, WDR11, GORAB, REEP3, TACO1, FUT8, P3H2-AS1, WDR4, CDK20, GTPBP4, NKAIN4, MARCHF3, FGF20, FAM86EP, AL035541.1, ZNF839, LINC01558, HPCA,
BCL2, GYG1, CHRDL1, AL139035.1, NT5C1A, SAP30, MT-ND5, FGFBP3, THBS2, LINC03109, TMEM87B, SSX2IP, GLB1L3, IFI35, REL, ZNF778-DT, SGK3, TRAF3, IQGAP1, SLC6A8, ZNRD2, BAX, CROCC, SVBP, TDRKH,
TMEM9, KCNAB3, ENSG00000188365, FHIT, PHF2, SETMAR, SFXN3, ENSG00000240429, TARBP1, ITM2C, RAP1B, IPO8, ENSG00000274874, MAP3K11, ATF3, SNHG15, MIR5787, MN1, CD300A, ENSG00000246982, SECTM1, ANKIB1, PHF11, PTOV1-AS1, ZNF511,
TUNAR, PHF21B, RNF103-CHMP3, GZF1, CKAP2, NIPSNAP1, F8, AL391262.1, PAICS, CHP1, PCDHB5, NUDT16, MAD2L1BP, TTC16, RN7SL700P, DNAH7, ENSG00000282840, ENSG00000151327, ASPNAT, AC008686.1, S100A11, ENSG00000227163, KCNK10, STAT4-AS1, ALG12,
TNRC18, ANKHD1-DT, PRKCH, PSEN1, SPESP1, ICMT-DT, BARX2, NANS, NEUROG2-AS1, ENSG00000274922, NPRL2, TK2, LAMP3, CDKN2D, SIVA1, MBD4, PIM3, ENSG00000269514, POLR2J4, NSRP1, PRKCG, ZNF554, TMEM18-DT, OXTR, LINC03057,
SORT1, COX20, AC027243.1, AC007250.1, PARP3, ENSG00000230866, RN7SL1, VPS26C, BTBD6, SSTR3, BORA, OPN3, AP4B1, TMX2, ENSG00000237879, TMEM150C, AC097451.1, POMZP3, ABHD17B, SH2D7, CCDC157, LPCAT4, SPATA33, ZMIZ2, ENSG00000178882,
TMEM183A, MEMO1, DGKH, G3BP1, INSM2, LOC101928782, DUSP4, ENSG00000273025, CFAP96, NHLRC1, GRK3-AS1, TRAP1, SORBS3, POLR2K, GREB1, CTNNB1, MAML1, RHOBTB3, ATP5MJ, RNF139-DT, ARHGEF26-AS1, TTF1, RNF168, KRT10, LRRIQ3,
ENSG00000273340, GRB7, CLSTN1, WDR41, CDC45, CTNNA2, ERBB2, SMC1A, SELENOW, TRUB2, RNU6-821P, ZDHHC17, AC064801.1, PKMYT1, F3, KDM4D, PITX1, ANXA2R, CTBP1-DT, TMEM144, NCDN, ARHGEF39, NXT2, CRY2, EIF1B,
ATP6V0E2-AS1, DOCK2, AC078929.1, TMED4, DOCK6, TNFSF9, ENSG00000250448, STK25, ENSG00000259685, AL031432.3, BCL7C, ENSG00000168852, FPGT-TNNI3K, AC134682.1, PLEKHH1, ENSG00000245750, CCDC163, RSPH14, NDUFB1, ZBTB20, ST6GAL2, C12orf42, AC079942.1, WDR74, SCOC,
GRM1, ZNF827, ATXN2-AS, CA3, ZKSCAN7, ARL10, CISH, LINC01778, DCTD, ANKRD34A, GSTM4, TGFBI, PIAS3, AVL9, RPS28, AL592301.1, USP47, ANKRD54, DLG3, NODAL, TBXAS1, STAT6, TNS2, EBPL, ZNF850,
TMEM121B, FUBP3, RFK, ZNF644, UBE2Q1, RTF1, AC092675.2, FGF13-AS1, PRH1, SNRPD3, FO704657.1, PNKP, MAGI1, TLX1, RUNX1T1, RPL32P24, TMEM8B, EME1, CDH3, ENSG00000274915, GSAP, COL18A1, SPOP, RAB30, ENSG00000254591,
FAM174A-DT, COX10, RAB40B, CLCN3, ABHD17C, COTL1, SLC35B3, CAPS2, LINC02367, SHBG, ABCD3, TKFC, PPP5C, SP7, PGS1, EIF3J, CLDN16, RPGRIP1L, AUTS2, HERC2P2, ENSG00000262304, ENSG00000267740, FLT1, DUSP10, HMGN1,
TRPV4, PRKRIP1, ADD3-AS1, C12orf60, ZNF585A, EIPR1, FIRRM, NOB1, ENSG00000258457, RNU6-392P, TRPC4AP, ENSG00000260281, TVP23C-CDRT4, CCDC88C, ACACA, ENSG00000279601, TRAPPC14, CDR2-DT, HCN4, MAP1S, ENPP3, CHID1, SYCP3, SNRPG, PRR11,
ENSG00000248587, CALY, RTN2, CDH13, KHK, RBM26, RNF170, GJB4, CCDC25, IP6K2, LOC100287290, TFCP2, ARVCF, GSTK1, FOXK1, RHOT2, C12orf76, ACTN3, AC004771.4, TSPEAR-AS1, CALCRL, XKR7, SRSF7, MCF2L, ENHO,
AL121944.1, ENSG00000230310, SLX9, DCLRE1B, DCDC2C, ENOX2, ADD2, ENSG00000225473, TMEM131L, AC027307.1, SYT1, TMSB4Y, WWC2, RAB35-AS1, HSFY1P1, FAAP20, ENSG00000233170, MYOM2, ZNF317, AC009560.1, ENSG00000273674, LOC124905134, GLRX5, CYP4F36P, MTMR9LP,
ATP4A, RBM10, VAPA, NEK9, ZFY, SLC6A9, NMRAL1, NAA80, HIRIP3, TMEM229B, RB1, AC024575.1, RPL7A, ZNF709, DLG4, GALNT6, ZNF544, MIR3663, ELL2, PLEKHM1P1, ENSG00000250422, LOC122526780, AC004908.2, FBXW2, POFUT4,
ISCA2, HSPA7, AP000894.3, TXNDC17, RPS6KA4, KRAS, ERGIC2, TMEM200B, KLK13, PIGH, PTK2B, LOC124904154, KLHL14, AKR7L, AL353801.3, BIRC5, AC013726.1, IDNK, WDR91, ATIC, MAP2K7, INSIG1, AC011445.2, FJX1, MRPL43,
CHODL, CRKL, SOCS3, CCDC39-AS1, HMCN1, IL11, FAM50B, ANGPTL2, PDLIM3, PDCD5, ERLIN1, NKAPL, TRIM59, SLC71A3P, LOC124901990, GASK1A, DET1, C1orf21-DT, ERO1A, CHCHD5, SAE1, STEAP2-AS1, ENSG00000223519, EPHA10, HSPB8,
USP12, MEI1, CDC20B, TRAM1, THAP9, STRADB, RPS6KA3, ZNF692, ZNF230, AP001062.1, ENSG00000273155, EEF1AKMT2, ZNF658, NT5C3B, CNOT10, TLE3, REEP1, AIMP1, GATB, ZNF600, DLL4, BLCAP, ICE2, DUSP14, IQCB1,
PPDPF, ARHGDIG, GSDMB, SEPHS1P6, UNC13D, SLC39A13-AS1, ZNF395, ENSG00000241859, LDB2, ENSG00000253720, ZNF670, ATOX1, CHRNB4, TOX3, PPP1R21, ENSG00000176933, ENSG00000231793, PTPRD-AS1, AC012313.7, UBA5, TTC9-DT, CRIPTO, CETN3-AS1, CARNMT1, PRDX4,
SLC7A6, ARPC4, ENSG00000262633, AC025580.3, LOC100419654, LINC02179, KCNC4, MGC16275, GATAD2A, KANSL2, FGF1, PCDHGB4, LOC124902453, TUB, RUNDC3B, ARPC5, PCOTH, ENSG00000249967, HECTD1, AC015871.4, CSMD2, RUVBL1-AS1, OGFR, TIMM10, AL138831.1,
AAMP, SDF2L1, NEO1, ITGA11, RPL10P15, PACSIN2, LINC02798, GID4, R3HDM4, ATP5PF, CAV2, ACACB, AC022858.1, DLD, RPE, PLAA, SRD5A3, ENSG00000283321, WASF2, ENSG00000236269, RBM38, C16orf95, GLDC, ENSG00000251396, LINC00484,
TEX22, ENO1, ETNK2, ENSG00000254678, FLACC1, MOSPD3, TMEM191A, MTSS1, DYNLRB1, YWHAZ, FN3KRP, RCAN3, ALKBH7, KLK2, HBQ1, MPPED2, SORBS1, LARGE-AS1, AL139286.2, RASSF5, STAG3L5P, SLC27A3, MAPK1IP1L, MGLL, NPTX1,
FKBP7, SERP2, CDK2AP2, SEMA3D, SLC67A1, GFI1, MOB3C, NSUN6, ARC, DMRT2, MIR548AL, NKAIN3, AC022523.1, AC126177.3, SPART, GVQW3, HDAC6, CLDN1, CDT1, MSL3P1, PDHX, NUP50, AL080248.1, SYT2, CEP128,
DNAJC13, SHLD1, ZNF565, FYN, TAOK2, TCN2, DPYD, ENSG00000237669, ENSG00000258101, RNU5F-1, LTF, CDR2L, MAP2K5, SNTB1, RERG, ENSG00000250600, RAD54B, TRAM2, HAUS6, SNHG20, POLB, NMD3, VWDE, RPL26, RBM34,
HACD1, NCKAP1, C19orf67, ENSG00000223612, AK1, MCAM, CNOT3, KRT8, FNDC11, ELP4, UBE2N, HOMER1, GMPR, MELTF, ZSWIM9, ENSG00000259275, ZNF398, AL135905.1, ENSG00000230558, CXXC1, ENSG00000273998, LINC01431, ALOX12B, AC022113.1, ENSG00000261202,
MAP4K5, GRPEL2, HEXD, LINC00908, ENSG00000254779, AC015795.1, AC026471.1, SUN1, BAZ1A, AL590483.1, NHSL1, TRIM8, CDH7, TNFRSF8, SLC9A6, DNA2, UBXN8, ENSG00000268133, RNU1-151P, MAPK9, PIERCE1, THAP3, RNF123, GCNT2, LLPH-DT,
SELENOM, IGSF3, FGD4, OGA, POU4F2, ISCA1, SFXN1, PLCB4, NMRK2, MRPL20-AS1, ENSG00000270136, ARMC10, CLVS1, SH3RF3, ANGPTL6, TZMP1, PAQR8, GREM1, TCF20, ETV7, MYRIP, RPL36A, LRRC14, ANKRD13A, PAQR4,
EIF3B, MARCKSL1, RPL26L1, ZNF283, AC115099.1, SPEN-AS1, AL136309.4, ENSG00000270419, CFAP184, TTYH3, CFL1P1, CISTR, UBE2L6, ELN, INTS9, SNORD58B, SLC25A15, IL4I1, ITGA9, OGFOD2, FCHSD1, CHURC1-FNTB, PNP, OCA2, ENSG00000264070,
KIAA1671, C3orf86P, MRPS18B, FBXL12, CTBP1, MEIS3P2, NPW, SCX, ANKRD34B, ZNF286A, DMRT1, AC118755.2, RPL23AP7, BBS10, NIBAN3, C6orf89, CLK2, TARS2, COG1, TRABD-AS1, TMEM79, PSMD2, PRDM2, VAMP7, LINC01273,
ST6GALNAC4, ENSG00000254973, BUB1, PTGER3, DAP-DT, CYP4V2, TEN1, H4C16, EIF5, TMEM253, DCAKD, CDC25C, ATP1B3, ATP7A, MKNK1, SMAP2, AC061961.1, KYAT3, CCDC136, GTF3C2-AS2, ENSG00000283151, RHOU, GNAS-AS1, ZDBF2, LSM14B,
U2AF1L4, SPRING1, AKR1E2, RAB11FIP3, SMARCC2, DLC1, SPA17, DNAJB6, ENSG00000273596, PDHA1, UBQLN1-AS1, ENSG00000245552, BPGM, FOXL2NB, CLUL1, PTPRT, MEX3C, MFN2, GGN, PIGG, TOE1, SET, COX15, EMBP1, SAP30L-AS1,
RHBDD2, TRIM56, CRIP3, CCDC14, EFR3B, RAD51-AS1, PLEKHN1, MARCHF8, CPNE7, ENSG00000269388, FAABTP, AC069133.1, PLPP2, LINC02432, ATP8B1, COX8CP1, PLOD3, RNF44, AC005614.1, ROR2, SEPTIN12, ELOVL7, TRPM2, LINC01962, FAM216A,
PNPLA3, MED17, FAM151B-DT, LRFN3, PIGO, MIR4665, NXPH3, ENSG00000279257, THSD1, REPS1, GCOM1, NID2, CD2, RGS14, LINC00540, SPATA6, FSTL5, ZXDC, IPPK, ELK1, KCNJ3, CCDC159, AGPAT3, LINC01115, BSCL2,
HIGD2A, COA6-AS1, MYO5B, MIR7-3HG, TTC12, COL4A3, DPY19L2P1, TNIP2, GNL1, ZDHHC5, CASP8, APOOL, TAS1R1, RPP25, ZEB2, SPATA17, ENSG00000229862, FBXO27, IRX3, GMDS-DT, ENSG00000234927, WARS2-AS1, GDF15, EAF2, SEMA4C,
ENSG00000198948, WDR86, TRIM17, OTUD6B-AS1, NXPH4, MAPK4, GCN1, TMEM47, PPIL3, VAMP3, TFRC, FAM86FP, ZFP90, JAG2, ETS2, EOGT, RPL11, CARHSP1-DT, C1orf53, AC092944.1, ENSG00000280734, WDR89, SKP2, FAM111A, MGAT5B,
CDC42SE2, FOLR2, BTRC, SETD3, DISP3, CCDC74B, SNRPFP3, KCNA4, RPS6KL1, HEY2-AS1, ARG2, LMOD1, ATN1, DHX40, GEMIN8, BCL2L2, ATP6V0E2, GDAP2, ENSG00000227398, DNM1P46, MMADHC-DT, CTDSPL, EXOC7, NUP50-DT, RPS6KA6,
SIRPB3P, PANK3, TMPRSS3, MSH6, HLA-F, PFKP, PCDHB9, MKNK2, RN7SL728P, NUDT9, CEPT1, AC015961.1, INTS15, SLC35H1, FAM157D, HTR3B, IMMP1L, MIR4479, OAS2, STON2, ENSG00000241286, CERT1, HMG20B, SRSF6, TUBB2A,
PRRC1, LINC01089, PRKCB, ALKBH2, CIRBP, CPTP, DDX54, TNFRSF10B, RETREG2, PRKAB2, RFT1, ENSG00000267530, MGST2, PGBD2, SNX4, RPS14, TMEM163, SPI1, ENSG00000254483, ENSG00000274259, ENSG00000276538, AC128709.1, NOTUM, ENSG00000232057, ENSG00000246889,
SPEG, ARL4C, STMN3, CDCA5, CD109, MGA, MC5R, ZCCHC24, RWDD3, TONSL, SFXN5, TXNDC16, ZNF571, DLK1, ZNF528-AS1, SUCLG2-DT, NKAIN1, ENSG00000253477, EPB41L3, OSR1, RNF167, ENSG00000224167, ENSG00000279609, FOCAD-AS1, AC008750.5,
RNVU1-4, PGAP6, ENSG00000261349, MTHFD1, CDH18, ENSG00000237301, AP003068.3, ENSG00000234688, FAM50A, PHF24, MAP3K10, ENSG00000271784, COPZ2, ENSG00000267432, ENSG00000272693, CALCOCO1, ENSG00000276556, CHST12, MGAT4D, LOC105372253, ENSG00000228322, SNHG21, CAPRIN1, PLEKHA6, AL031848.2,
PITPNM3, TFAM, DNM1, CDH3-AS1, CFAP206, SH3KBP1, STX1B, LPAR2, WFIKKN2, COLEC12, MOV10L1, THBS3-AS1, AC112236.2, GHR, C1RL, MRFAP1, SYT13, NECAP1, SH2D2A, IRF2BP2, TMEM222, UTP6, AHSA2P, ADPRH, POP1,
EMC4, COX7A2L, MTFR1L, PLOD2, TMEM26, PGAM5, AC144831.1, KIAA1217, APELA, HOXA1, AC100778.2, UGDH, HSD17B4, EOLA1, XYLT1, POLN, RN7SKP91, ENSG00000213999, MIR6853, PCSK1N, HIP1R, PUM3, TBX18, LOC101929494, PDZD9,
GLT1D1, ENSG00000267477, RUSF1, HIRA, AC018680.1, F12, CCDC3, APBB1, AGRN, HAGH, ERC2, CDK14, ADAMTS20, CNN3, ENSG00000249085, AC007686.3, MOGAT3, WWP1-AS1, CD151, TOMM5, TBKBP1, SNHG32, PDLIM5, COPG2, MMP24,
IRAK4, TMEM50B, POM121, SUPT7L, GRHL1, MRPL50, AVPR1B, C19orf12, HAR1B, GSX2, GDAP1, NOC4L, ENSG00000264545, ONECUT2, ZNF566, NDUFAF8, IRX2, LINC01013, FKBP11, ENSG00000236255, EIF2S3, ELAC2, TMEM69, MED11, SLC22A2,
SLC5A4-AS1, EAPP, KANSL1L, MIR584, POP4, RGS3, DPAGT1, IRF2-DT, AC011500.3, LRRC37A3, CKAP5, ZDHHC24, EPB41L2, STRN3, C1orf141, HINFP, LINC01128, APIP, OLFML2B, ENSG00000251550, MIR378D2HG, SIRT5, RPS3A, ST6GALNAC3, AP005264.1,
SATB1, MTERF1, GSKIP, ENSG00000271938, SRI, ENSG00000141858, MFGE8, ABCB4, ATF7-NPFF, OBSL1, GPRIN1, ENSG00000261130, GUSBP11, ANKMY2, MAD2L2, ENSG00000277427, PLSCR3, DDX24, ZNF667, SLC6A1, SLC26A10P, MARK1, C1orf174, TRNT1, SERTAD4,
ENSG00000283332, ATP2A3, ZNF432, MIRLET7IHG, NOL4L, ASTE1, TAPT1, OGG1, HMGB3, ENSG00000273341, SLAMF8, ENSG00000270512, ARHGEF18, DCX, NFYC, ADAM33, THNSL2, MIR130AHG, VAMP8, ASS1P5, ZNF140, NFIA, HSPA5, ENSG00000280987, DENND6B,
CBX7, LINC00327, SGPL1, AC022034.4, ZNF85, DNAH10, LUZP1, GPR153, ENSG00000239445, AIFM3, USP25, DYRK1B, ZHX1, FAM3A, UBAC2-AS1, CSNK2A2, AL049796.1, AL358472.4, GIHCG, MAP7, SYDE2, MRO, TULP4, AC008883.1, AC004803.1,
SPMIP4, ENSG00000271707, SUGP2, IQSEC2, POMGNT1, GRIK3, ATAD3B, HNF1B, SLU7, TRADD, PNMA8A, THEM4, ZC3H15, ERMARD, ARMC2, AL138767.1, NKX2-6, TMTC4, SLC3A2, NOL7, ENSG00000256591, CFAP251, CAST, CITED2, ARMC7,
TSNAX-DT, TMC7, BCL11B, AIDA, AC110769.2, LOC105370645, DAB2IP, NUFIP2, ALDH1B1, POLR2B, TMEM41B, NDUFV3, ENSG00000224713, LMBR1L, PDZK1IP1, SYT16, RIN3, TIMM17A, ST8SIA6-AS1, BPHL, ENSG00000251363, TEX9, GHRL, ENSG00000279474, ENSG00000251508,
RNU5F-2P, SMIM10L2B, ZNF667-AS1, LAMA5, HEXB, STIM2-AS1, ATOH8, ENSG00000254363, TEAD4, AC007493.2, RPS17, CETN3, ENSG00000261029, PAK5, SYBU, MCM3AP, HDAC4-AS1, DNAJC4, ENSG00000268230, RNU6-920P, ENSG00000239985, TUFT1, WDR86-AS1, S1PR3, RFC2,
MRPL1, PHLDB3, ADSS1, UBE2E2, GDE1, LINC01664, ADAM22, ENSG00000235280, ENSG00000250103, RPS6KA1, GUSBP1, FOXI2, FAT1, MIR208A, ENSG00000212978, CD40, CLEC2L, ADAM8, TVP23A, VAT1L, SNX17, ABHD10, SLC24A3, B9D2, SRP14,
ENSG00000004866, ARHGAP18, SNTB2, DUOX1, SHISA3, ADPRM, MCEE, BCL2L13, CNIH1, ENSG00000231441, CT66, PKNOX2, GTF2H4, PLTP, CYFIP1, CCDC87, ENSG00000261437, MAPRE2, ENSG00000225039, HEMK1, SQSTM1, TMEM115, CDC14B, SMIM1, ZFR,
ENSG00000214559, EMX1, HYLS1, AURKC, RTN4RL2, NOP14, CD63, ENSG00000205794, ZNF335, ODAD2, RPS19, HAUS4, CCDC86, FANCB, PAM, PARGP1, SLC12A2-DT, AL358334.3, CCDC24, BCAT2, SYT17, INSC, CCNK, PTBP2, ENSG00000233008,
ZNF767P, ENSG00000230955, STIM1-AS1, HYDIN, RIMOC1, ESR2, CRELD2, DIRAS3, PML, AMZ2P1, AC009065.1, ADGRA3P1, RNF187, LRRC10B, SLC33A2, MIR155HG, ENSG00000250678, ENSG00000227776, ADGRB3, TEX56P, TAF3, ROSSALIND, PNRC1, MIGA1, PACS2,
RSRC1, RNA5SP155, ETV6, LOC124902860, TMBIM1, GEMIN4, ADAMTS1, LCP1, ZNF594-DT, CSNK2B, GDAP1L1, ENSG00000255552, HAPLN1, STK31, MIR3939, GPR19, CR1, AL033528.2, TNNI3, DNAJA2-DT, CYP27C1, QTGAL, ANXA4, SLC12A9, SSU72-AS1,
PSMB3, IL1RAPL1, BET1L, MRPL11, CCNE1, PIGP, PSEN2, PROCR, SULT1C2, USPL1, USP6NL-AS1, MEIOB, SERHL, LOC100419447, ENSG00000261886, ENSG00000227482, C19orf38, ZNF862, TMEM167B-DT, MIR3199-2, CATSPER2P1, IKBKB-DT, ENSG00000273734, APOLTP, DENND2C,
RRN3, NOLC1, MRPS31, MAPKAPK2, AL391097.2, GTF3C1, UXT, ENSG00000259054, TNIK, SLC35A4, FARSB, DDAH2, DUS2, ENSG00000267268, KCNG3, CKLF-CMTM1, LOC105369728, LYPD6B, ENSG00000272146, ENSG00000064489, MALRD1, ENSG00000158169, ELP5, NEK2, NKX2-8,
HLA-K, AKT2, ENSG00000116957, FBXL9P, RGS2, ZNF770, CSTF2, C2CD2, ZNF24, HOXA3, RHBG, MRPS9, PMPCB, COQ8A, ERN1, HSPA12A-AS1, CFAP53, STARD13, VSIG10, CCDC174, FBXW5, CDC27, LYSMD4, LINC01503, LOC101928965,
OTUB1, CUTA, TM4SF19, USP37, TMA7B, ENSG00000250299, DYDC1, DNMT1, DNAI3, EFCAB7, TTC32, LOXL1-AS1, BANF1, ENSG00000271857, SMUG1, DBIL5P2, LACTB2-AS1, RNU6-399P, BLVRA, AC010976.1, ARAP1, MND1, SRD5A3-AS1, AC092810.3, OAT,
FNBP1, GSX1, ZNF256, RUSC1, LAMTOR2, NUP54, TMED3, SMG7, APOE, DCUN1D4, SSRP1, ENSG00000166272, LOC100419092, FFAR4, GRPEL1, ENSG00000233723, AC099811.5, GABRE, SUPT3H, BLOC1S5-TXNDC5, RARRES2, S100A10, ENSG00000225806, MINPP1, RNF185,
SMIM14, ENSG00000183308, FUCA1, RALA, EIF2D, BSN, ZC3H3, DRD3, CRYBA2, TLCD1, ENSG00000280046, ADGRE3, LTBP1, NDC80, ENSG00000275294, CHRNA7, RABEP2, PSCA, ST3GAL4, AC008897.2, PSMD10, TRAPPC11, CXADR, MIF4GD-DT, TMEM51,
KIN, PRC1, VPS52, CRIP1, RAB40C, ZNF491, PCDHA1, PNPLA6, ERCC2, KCNJ4, C22orf46P, PPM1H, KTN1-AS1, ENSG00000255730, C1QTNF12, ANAPC4, LMO3, GLRX2, ENSG00000265690, SAMD13, TMPOP2, PGPEP1, PI4KB, FLRT3, SRSF10,
PCDHA10, ADRB1, PHACTR1, ENSG00000271002, CKAP2L, ZNF414, NRBP2, BTG3, SCO1, HILPDA, ENSG00000283010, CC2D1B, ITPKB, CROCCP2, CACNB2, PPP1R10, LINC01210, RND1, GRM5, NINJ2-AS1, JAKMIP1, LINC02453, ENSG00000225850, ZNF652-AS1, IRAK1,
SLC1A1, OSBPL11, ENSG00000226803, LOC105372558, ACOT7, PPM1B, LINC00853, SLC30A3, MYL6, ODC1, AC139530.1, USP32, AC073842.1, STT3A-AS1, EBLN3P, ACTG1, ST20, SYNE4, MSANTD3, SCTR, AL122125.1, NPRL3, AP001107.3, ST3GAL1, NRDE2,
TGIF2-RAB5IF, AL691403.2, ENSG00000141979, SNX29, ENSG00000220804, LRP4, DNAJB9, SNRNP48, ENSG00000165121, EIF4ENIF1, DCBLD2, RNU6-7, PTP4A1, HMGB3P22, RADX, RASGEF1B, B3GAT2, LINC01864, PTGR1, DIABLO, HM13-AS1, TUBA1B, SMIM30, SIRAL2, IKZF2,
ORC5, AP000936.1, DENND6A-DT, MVK, ENSG00000255513, BLTP3A, TNFRSF10D, TFIP11, CDKN1C, COPZ1, ENSG00000269242, ZSCAN12, AC129510.2, AC091045.1, KCNT2, ENSG00000270902, CCDC60, UTP18, DROSHA, AC004233.2, LPIN3, IP6K1, SLC45A4, ACYP2, ACAD8,
MIR6737, ZNF850-DT, PIK3IP1, SMYD4, SERINC2, ENSG00000263620, SLC44A1, KCNQ3, LINC02643, EMC9, AC008622.2, LDLRAD3, ASH2L, NAMPT-AS1, MIR345, PUF60, TIMCC, GPR137C, AC012615.1, VPS37C, ADNP, KBTBD12, MANSC1, PIK3C2G, METTL1,
SECISBP2L, CLDND2, FYCO1, ENSG00000282933, AC133550.3, SLC17A3, ENSG00000228252, PIK3CA-DT, MT-TW, RPS6, C14orf132, HASPIN, MRPL58, ENSG00000213228, CCNT1, ARL8A, ENSG00000223508, FBXO33, PLIN4, NSD1, THTPA, ITPRIPL2, PRMT5-DT, RPL37, RNU4-15P,
NACC2, ENSG00000181222, NAA35, ZNF641, AC023790.2, KCNC2, HOATZ, TENT4B, FZD6, AC106739.1, HTR1E, UBE2E2-DT, UGDH-AS1, AC040977.1, IPCEF1, CCNJ, AC124016.2, MAPKAPK5, ASB6, AKIRIN2, TMEM42, ASB7, PAIP1, BCL6B, ENSG00000263370,
ZNF584, HSPB6, STYK1, FALEC, IFNAR1, ENSG00000283352, IER5, SEC16A, C19orf48P, FURIN, ENSG00000264443, CHST9, DCBLD1, ACP1, ERCC1, MSL2, AC019209.1, LINC02751, SLC9B1, CD70, TMEM177, MEF2C-AS1, PSMB4, TATDN2, SIK3,
TSGA10IP, EIF2A, GYS1, DTL, CALHM6, AC135050.1, AZI2, LRPAP1, ZNF221, ENSG00000266865, AL512604.3, FXYD6-FXYD2, MTPN, DNAL1, YTHDF3, MTMR9, CPPED1, POLR3G, ENSG00000280287, RN7SKP235, AKIP1, IL12A-AS1, ENSG00000262587, SETD1B, UBE2R2,
SLC17A8, ANKRD13D, ENSG00000224157, C8orf44, RRP36, ZNF503-AS1, DAGLB, ELOVL5, NACA, ENSG00000235151, TSHR, ZNF23, ANKAR, LIAS, CAV1, CTU1, MACO1, MAN2C1, ENSG00000203321, MSH3, ENSG00000229539, HTRA2, CD82, NPC1, A1BG-AS1

Factor: KDM4A (lysine demethylase 4A)
